Organism: Rattus norvegicus
Source: Reactome, Enrichment Map gene sets
Note: members projected from human orthologs

Genes (35):
Aurka, Bax, Btg2, Ccna1, Ccna2, Ccnb1, Ccne1, Ccne2, Cdc25c, Cdk1, Cdk2, Cdkn1a, Cdkn1b, Cdkn1c, Cnot1, Cnot10, Cnot11, Cnot12, Cnot2, Cnot3, Cnot4, Cnot6, Cnot6l, Cnot7, Cnot8,
Cnot9, Cpap, E2f7, E2f8, Gadd45a, Npm1, Pcna, Plk2, Plk3, Sfn

Pathway: TP53 Regulates Transcription of Cell Cycle Genes
Identifier: 10183741
